Organism: Danio rerio
Source: Alliance of Genome Resources curated wild-type expression
Aspect: zebrafish anatomy

Genes expressed here (2):
- guca1c (guanylate cyclase activator 1C): (Adult, immunohistochemistry) PMID:32422965
- lrp2a (low density lipoprotein receptor-related protein 2a): (Juvenile:Days 30-44, immunohistochemistry) PMID:21379331

Structure: ciliary zone
Multi-tissue structure that attach the zonules, that suspend the lens, to the eye.  The ciliary zone secretes aqueous humor.  Unlike mammals zebrafish the ciliary zone dose not contain processes or a circumferential band of muscle.
Identifier: ZFA:0001203
Synonyms: ciliary epithelial zone
Parent terms: is a anatomical entity; is a multi-tissue structure; part of anterior segment eye
